# CRIP2

Organism: Homo sapiens
Source: Harmonizome dataset Pathway Commons Protein-Protein Interactions
Set type: interacting protein
Association: protein-protein associations from low-throughput or high-throughput protein-protein interaction data
Measurement: association by data aggregation

cysteine-rich protein 2. This gene encodes a putative transcription factor with two LIM zinc-binding domains. The encoded protein may participate in the differentiation of smooth muscle tissue. Alternative splicing results in multiple transcript variants. [provided by RefSeq, Aug 2012] (NCBI Entrez Gene Database, 1397)

Genes (18):
ATP1B1 GADD45G ATXN1 BAG3 ATN1 KLF10 SPRY2 OSGEP APP SRF SMN2 PCYT2 PTPN13 GATA6 GATA4 TK1 PRKG1 RELA

Link: http://www.ncbi.nlm.nih.gov/gene/1397
